Organism: Homo sapiens
Source: Enrichr library DepMap WG CRISPR Screens Broad CellLines 2019
Set type: genes whose CRISPR knockout reduces the fitness of a cancer cell line
Resource: https://depmap.org/

Genes (348):
TRIP13, MZT2A, TULP1, CCDC137, UBE2J2, OPA1, SUZ12, PAGR1, SHLD1, BRAT1, TRIM28, ACTG1, CAMLG, TRAF2, SAP130, QRICH1, NRAS, C19orf67, TLK2, HAPLN2, BCCIP, VEZF1, DNAJC2, MARCHF5, RAC3,
ANKRD52, BRAF, PCNT, ATP5MG, DPPA5, CREBBP, FAAP100, PSMC3IP, GOLGA6D, HOXD11, TOX4, NDUFS8, ADAM11, HLF, TBC1D16, CEP55, NDUFC2, RHBDF2, XRCC1, TRIM49C, CIP2A, TAF13, CEACAM6, LRRC45, TRIT1,
NDUFB7, TAF12, LSM10, EIF4EBP1, CENPP, PCTP, KNTC1, DPH5, XYLT2, ERCC4, CHLSN, PALB2, MRPL37, MIDN, DGCR8, SLC16A5, TBX2, RBM23, PPP1R27, FZR1, CBLN1, MXRA7, KLF7, RBM33, H1-4,
SOX10, PPM1D, NXT1, CYB561, SPHK1, TRMT6, MND1, RSAD1, LIMD2, DDI2, ZPBP2, COX4I1, CTDSP2, FANCF, HAND2, GNAQ, MRPL51, MAD2L1BP, LRRC15, ATP13A1, HEATR3, MED25, CUL7, PPME1, SREK1,
KRTAP19-3, C3orf38, UBE3D, ASH1L, BTBD17, CPAMD8, BCL2L2, CPAP, OGFOD1, SHOC2, DROSHA, CENPO, KRT33A, ERCC1, KRTAP2-4, TUBD1, UBE2C, ALG6, UCHL5, DYRK1A, PEF1, VPS54, GTSE1, METTL23, PCDHA4,
TDP2, RAF1, PRCC, FSCN2, STRA13, CEP135, RANBP1, EED, RPUSD4, KPNA2, IER3IP1, CYBC1, OR1E2, RBFOX3, ZNHIT1, SLC4A5, CDS2, ATP5PF, SPATA31A5, TVP23C, FUBP1, ZZZ3, FAAP20, MYCBPAP, KLHDC8A,
KRT17, NUP50, DDN, AAAS, RNH1, UBE2Q1, SCPEP1, TRAF7, DAXX, KRT28, LST1, KRTAP4-7, HNRNPA1L2, PCGF2, ZACN, GLRX3, IPO5, OST4, WDR54, DPH2, PNISR, ALG12, TAF4, CSH2, PCED1B,
TSC22D2, CCDC144NL, TBKBP1, ZNF593, TBX3, SMARCA5, ARHGAP11B, SYNCRIP, KIF18B, WDR48, MAFG, KRT16, PRAMEF5, CCNC, SURF4, DOT1L, TAMALIN, EPC1, LIN52, TSLIG1, ALG8, PMM2, TRAPPC2L, RUSC1, TRMT61A,
SMARCA4, MLLT6, RHOA, OR4N2, AFMID, RCE1, OR3A3, ASB16, SEPTIN9, OR4D1, SRD5A3, PSME3, BRIP1, APC, TAF6L, LINC02875, UBE2Z, NME2, NRBF2, CDK4, RPP25L, TBP, PCNX3, ANKRD40, UBE2T,
RAB18, SUDS3, MEAF6, DDRGK1, LTBP3, INO80B, VPS16, TREML2, VPS72, ILK, UBE2O, PRAMEF17, SMUG1, CD2BP2, USP17L5, BRPF1, NIPBL, ZDHHC22, CEP97, TERF2IP, RBM4, TMEM235, P3H1, NPIPB5, PALM,
NMNAT1, C17orf58, ANKRD11, REXO2, PRKCE, SCAND1, SIVA1, CIT, OSBP, TAF5L, ZNF622, SOX9, SNRPA, LAMTOR1, KIAA1143, USP32, MDM2, FSAF1, PSMF1, HS6ST1, XRCC4, KRTAP10-9, DHX38, SEC23IP, BTAF1,
CTDNEP1, MEMO1, TUBG2, VDAC1, BRD7, PYCR1, NDUFA5, LENG1, KLF16, ATP5MC1, RAD1, STN1, CDCA3, TMEM167A, ZC3HC1, ZNF335, SLC16A3, SDF2L1, CDIN1, DNAJC19, SSB, CDC42SE1, C19orf25, EXOC2, TEPSIN,
DIDO1, RBM12, EAF1, TADA2B, MED27, OR4A47, MRPS28, ACD, ZFR, GOLGA7, CNPY2, SGCE, CEP152, NUP37, FOXL2, IPO4, ATP5PB, LIN54, SLC38A10, PPFIA4, ELP4, SYNGR2, DNAJB1, ITGB5, TM2D1,
FKBP10, LGALS3BP, KCNJ4, PCM1, CHD1, SLC11A1, KIF20A, SCRN2, PDCD6IP, KIF2C, SCNM1, ASH2L, RNASEH2A, CLPS, GABPB1, CCP110, PDCL, TPM4, KRT6A, WDR83, EP300, CD79B, USE1

Gene list: CHP-212
